Gene list: fech
Species: Homo sapiens
Database: Harmonizome dataset GeneRIF Biological Term Annotations
Description: ferrochelatase. The protein encoded by this gene is localized to the mitochondrion, where it catalyzes the insertion of the ferrous form of iron into protoporphyrin IX in the heme synthesis pathway. Mutations in this gene are associated with erythropoietic protoporphyria. Two transcript variants encoding different isoforms have been found for this gene. A pseudogene of this gene is found on chromosome 3.[provided by RefSeq, May 2010] (NCBI Entrez Gene Database, 2235)
Set type: biological term
Association: gene-biological term associations from literature-supported statements describing functions of genes
Measurement: association by literature curation

Genes (4):
SLC25A37 ALAS2 MIR210 FECH
